# Giant axonal neuropathy

Organism: Homo sapiens
Source: Enrichr library Rare Diseases AutoRIF Gene Lists
Set type: genes associated with a disease
Resource: https://amp.pharm.mssm.edu/geneshot/

Genes (51):
ACR, AGA, AIF1, ATP7A, BAG3, BCL2, CD4, CD68, CFTR, CMIP, CUL3, DCAF8, DDB1, EPM2A, FLT1, GALE, GAN, GDAP1, GFAP, GJB1, HSP90AA1, IDE, INS, KLHL7, LGALS1,
LRSAM1, MAG, MAL, MAP1A, MAP1B, MAP1S, MPG, MPZ, MTM1, MYCBP2, NEFL, NODAL, NRG1, NRL, PANK2, PMP22, PNP, PNPLA6, PRKN, PRPH, REN, RPL37, SACS, SH3TC2, TBCB,
TBCE
